basal dendrite
Homo sapiens, Gene Ontology annotations

A dendrite that emerges near the basal pole of a neuron. In bipolar neurons, basal dendrites are either on the same side of the soma as the axon, or project toward the axon.

Identifier: GO:0097441
Synonyms: basilar dendrite
Parent terms: is a dendrite
Aspect: cellular component
Evidence codes: IEA electronic annotation; ISS sequence or structural similarity

Genes annotated directly (6):
- MAP1B (microtubule associated protein 1B): located in, ISS (part of cortical layer IV; part of cortical layer V; part of cortical layer VI); IEA
- MAP2 (microtubule associated protein 2): located in, ISS (part of hippocampal pyramidal neuron)
- MAPK8 (mitogen-activated protein kinase 8): located in, ISS (existence overlaps protein phosphorylation) PMID:22683681
- SLC17A8 (solute carrier family 17 member 8): located in, IEA
- SLC4A10 (solute carrier family 4 member 10): located in, IEA
- YKT6 (YKT6 vesicular SNARE protein): located in, IEA
